Organism: Mus musculus
Source: Gene Ontology annotations
Aspect: biological process
Evidence codes: IBA biological aspect of ancestor; IEA electronic annotation; IMP mutant phenotype; ISO sequence orthology; ISS sequence or structural similarity

Genes annotated directly (2):
- Anks4b (ankyrin repeat and sterile alpha motif domain containing 4B): involved in, ISS; IBA; IEA; ISO
- Ush1c (USH1 protein network component harmonin): involved in, IMP PMID:24725409; IEA; ISO

GO term: protein localization to microvillus
A process in which a protein is transported to, or maintained in, a location within a microvillus.
Identifier: GO:1904106
Synonyms: protein localisation in microvillus; protein localisation to microvillus; protein localization in microvillus
Parent terms: is a protein localization to actin cytoskeleton
